# Ionocyte Cell Trachea Mouse

Organism: Mus musculus
Source: Enrichr library CellMarker 2024
Set type: marker genes of a cell type
Resource: http://bio-bigdata.hrbmu.edu.cn/CellMarker/

Genes (96):
- Prss8 (serine protease 8 (prostasin))
- Fkbp5 (FK506 binding protein 5)
- Moxd1 (monooxygenase, DBH-like 1)
- Uqcrb (ubiquinol-cytochrome c reductase binding protein)
- Tfcp2l1 (transcription factor CP2-like 1)
- Atp6v1a (ATPase, H+ transporting, lysosomal V1 subunit A)
- Nrip3 (nuclear receptor interacting protein 3)
- Iqgap1 (IQ motif containing GTPase activating protein 1)
- Glmp (glycosylated lysosomal membrane protein)
- Txndc5 (thioredoxin domain containing 5)
- Blnk (B cell linker)
- Ldhb (lactate dehydrogenase B)
- Ak5 (adenylate kinase 5)
- Ppp2r5a (protein phosphatase 2, regulatory subunit B', alpha)
- Eeig1 (estrogen-induced osteoclastogenesis regulator 1)
- Gnas (GNAS complex locus)
- Adcy5 (adenylate cyclase 5)
- Rbpms (RNA binding protein gene with multiple splicing)
- Galnt13 (polypeptide N-acetylgalactosaminyltransferase 13)
- Clcnkb (chloride channel, voltage-sensitive Kb)
- Pde1c (phosphodiesterase 1C)
- Raver2 (ribonucleoprotein, PTB-binding 2)
- Hacd3 (3-hydroxyacyl-CoA dehydratase 3)
- Plekhs1 (pleckstrin homology domain containing S1)
- Gpr35 (G protein-coupled receptor 35)
- Rasd1 (RAS, dexamethasone-induced 1)
- Rragd (Ras-related GTP binding D)
- Aplp2 (amyloid beta precursor-like protein 2)
- Acss1 (acyl-CoA synthetase short-chain family member 1)
- Muc20 (mucin 20)
- Ccpg1 (cell cycle progression 1)
- St14 (suppression of tumorigenicity 14 (colon carcinoma))
- Uxt (ubiquitously expressed prefoldin like chaperone)
- Slc12a2 (solute carrier family 12, member 2)
- Adgrf5 (adhesion G protein-coupled receptor F5)
- Coch (cochlin)
- Plcg2 (phospholipase C, gamma 2)
- Col18a1 (collagen, type XVIII, alpha 1)
- Atp6v1e1 (ATPase, H+ transporting, lysosomal V1 subunit E1)
- Tmprss13 (transmembrane protease, serine 13)
- Asgr1 (asialoglycoprotein receptor 1)
- Cdkn1c (cyclin dependent kinase inhibitor 1C)
- Prelid3b (PRELI domain containing 3B)
- Atp6v0c (ATPase, H+ transporting, lysosomal V0 subunit C)
- Ogdh (oxoglutarate (alpha-ketoglutarate) dehydrogenase (lipoamide))
- Atp6v1d (ATPase, H+ transporting, lysosomal V1 subunit D)
- Cttnbp2 (cortactin binding protein 2)
- Sox4 (SRY (sex determining region Y)-box 4)
- Syn2 (synapsin II)
- Pradc1 (protease-associated domain containing 1)
- Kcnc4 (potassium voltage gated channel, Shaw-related subfamily, member 4)
- Gng4 (guanine nucleotide binding protein (G protein), gamma 4)
- Prr18 (proline rich 18)
- Pdlim3 (PDZ and LIM domain 3)
- Atp6ap2 (ATPase, H+ transporting, lysosomal accessory protein 2)
- Phlda1 (pleckstrin homology like domain, family A, member 1)
- Deptor (DEP domain containing MTOR-interacting protein)
- Pnpla2 (patatin-like phospholipase domain containing 2)
- Atp7a (ATPase, copper transporting, alpha polypeptide)
- Colec12 (collectin sub-family member 12)
- Itih5 (inter-alpha-trypsin inhibitor, heavy chain 5)
- Hexb (hexosaminidase B)
- Kit (Kit proto-oncogene receptor tyrosine kinase)
- S100a1 (S100 calcium binding protein A1)
- Atp6v0b (ATPase, H+ transporting, lysosomal V0 subunit B)
- Cpxm2 (carboxypeptidase X, M14 family member 2)
- Emc6 (ER membrane protein complex subunit 6)
- Slc9a4 (solute carrier family 9 (sodium/hydrogen exchanger), member 4)
- Pparg (peroxisome proliferator activated receptor gamma)
- Sdk1 (sidekick cell adhesion molecule 1)
- Gpr183 (G protein-coupled receptor 183)
- Atp6v1c2 (ATPase, H+ transporting, lysosomal V1 subunit C2)
- Atp5pf (ATP synthase peripheral stalk subunit F6)
- Tmem9b (TMEM9 domain family, member B)
- Plxna4 (plexin A4)
- Sipa1l2 (signal-induced proliferation-associated 1 like 2)
- Gadd45a (growth arrest and DNA-damage-inducible 45 alpha)
- Pfkp (phosphofructokinase, platelet)
- Elob (elongin B)
- P2ry14 (purinergic receptor P2Y, G-protein coupled, 14)
- Parm1 (prostate androgen-regulated mucin-like protein 1)
- Blcap (bladder cancer associated protein)
- Atp6v0d2 (ATPase, H+ transporting, lysosomal V0 subunit D2)
- Cd81 (CD81 antigen)
- Rasa4 (RAS p21 protein activator 4)
- Pam (peptidylglycine alpha-amidating monooxygenase)
- Sh3bgrl2 (SH3 domain binding glutamic acid-rich protein like 2)
- Kcnma1 (potassium large conductance calcium-activated channel, subfamily M, alpha member 1)
- Akt2 (Akt serine/threonine kinase 2)
- Cftr (CF transmembrane conductance regulator)
- Ascl3 (achaete-scute family bHLH transcription factor 3)
- Slc27a2 (solute carrier family 27 (fatty acid transporter), member 2)
- Atp6v1b1 (ATPase, H+ transporting, lysosomal V1 subunit B1)
- Foxi1 (forkhead box I1)
- Cox6c (cytochrome c oxidase subunit 6C)
- Atp5mj (ATP synthase membrane subunit j)
